# autosomal dominant nonsyndromic hearing loss 28

Organism: Homo sapiens
Source: GenCC gene-disease validity submissions

Genes (1):
- GRHL2 (grainyhead like transcription factor 2): moderate (autosomal dominant, Ambry Genetics); strong (autosomal dominant, Labcorp Genetics (formerly Invitae)) PMID:12393799 PMID:23813623; strong (autosomal dominant, PanelApp Australia) PMID:19415813 PMID:25152456

Identifier: MONDO:0012083
